Organism: Aspergillus nidulans FGSC A4
Source: Gene Ontology annotations
Aspect: molecular function
Further genes annotated only to more specific terms: 334
Evidence codes: IBA biological aspect of ancestor; IDA direct assay; IEA electronic annotation; IMP mutant phenotype; ISA sequence alignment; ISM sequence model; ISS sequence or structural similarity

Genes annotated directly (17):
- ANIA_00202 (protein arcA): enables, IMP PMID:11810230; IBA
- hapE (CCAAT-binding factor complex subunit HapE): enables, IMP PMID:9858535
- uaY: enables, IMP PMID:7729421; IMP PMID:9218768
- alcR: enables, IDA PMID:10092669; IDA PMID:9182587; IDA PMID:9278448; IMP PMID:11102439; 2 more
- qutA: enables, IMP PMID:8704987; IBA
- aflR: enables, IDA PMID:9680223; IMP PMID:8662194; IMP PMID:9680223
- ANIA_08271: enables, IEA; ISS PMID:15247298
- ANIA_02270 (protein amdA): enables, IDA PMID:9126617
- brlA: enables, IDA PMID:8417986
- ANIA_01812 (protein jlbA): enables, IEA; ISS PMID:11525406
- flbB (protein flbB): enables, IDA PMID:17993569; IEA; ISM PMID:17993569
- abaA: enables, IDA PMID:8139553; IDA PMID:8491194; IMP PMID:8491194; IEA
- steA: enables, IBA; IEA; ISA PMID:10792717
- nirA: enables, IDA PMID:1922075; ISA PMID:1922075
- ANIA_07734 (protein anbH1): enables, IMP PMID:12381299; IBA; IEA
- stuA (regulator stuA): enables, IDA PMID:9312029; IMP PMID:9312029; IBA
- facB: enables, IMP PMID:9197408; IEA

Genes annotated directly: enables, IBA (42):
acuK ANIA_01649 ANIA_01829 ANIA_02241 ANIA_02242 ANIA_02956 ANIA_02957 ANIA_03074 ANIA_03075 ANIA_03300 ANIA_03868 ANIA_04118 ANIA_04120 ANIA_04268 ANIA_04618 ANIA_05259 ANIA_05279 ANIA_05390 ANIA_05412 ANIA_05420 ANIA_05691 ANIA_05775 ANIA_05870 ANIA_05924 ANIA_06392
ANIA_06578 ANIA_06684 ANIA_06837 ANIA_07190 ANIA_07553 ANIA_08129 ANIA_08431 ANIA_08469 ANIA_08753 ANIA_08778 ANIA_08885 ANIA_08916 ANIA_08938 ANIA_09141 ANIA_10059 ANIA_10262 ANIA_10300

Genes annotated directly: enables, IEA (70):
ANIA_01686, ANIA_08772, ANIA_02025, mpt, napA, ANIA_04001, kapC, ANIA_09516, ANIA_04486, sreA, ANIA_07580, cpcA, ANIA_05220, ANIA_07788, ANIA_01729, ANIA_04900, ANIA_06221, ANIA_08949, ANIA_11818, ANIA_06030, ANIA_00825, ANIA_10295, ANIA_02122, ANIA_03761, ANIA_04744,
hapB, ANIA_01536, atrR, ANIA_08164, ANIA_07919, ANIA_04985, ANIA_11073, atfA, ANIA_03969, ANIA_02854, ANIA_05218, ANIA_00197, hacA, ANIA_00951, ANIA_08858, ANIA_04361, ANIA_04750, ANIA_10961, ANIA_04324, ANIA_08643, hapX, MAT2, ANIA_01924, ANIA_03501, ANIA_08101,
ANIA_10517, ANIA_09147, mac1, ANIA_02826, ANIA_01303, ANIA_01962, ANIA_00671, ANIA_04821, ANIA_01927, ANIA_00863, ANIA_10432, areA, atfB, ANIA_00748, rsmA, ANIA_02667, ANIA_04878, ANIA_04521, ANIA_08473, ANIA_02296

Genes annotated directly: enables, IBA; IEA (5):
- ANIA_06015 (protein ndtA)
- ANIA_06998 (uncharacterized protein)
- ANIA_08035 (protein hsf1)
- pacG
- srrA

GO term: DNA-binding transcription factor activity
A transcription regulator activity that modulates transcription of gene sets via selective and non-covalent binding to a specific double-stranded genomic DNA sequence (sometimes referred to as a motif) within a cis-regulatory region. Regulatory regions include promoters (proximal and distal) and enhancers. Genes are transcriptional units, and include bacterial operons.
Identifier: GO:0003700
Synonyms: DNA binding transcription factor activity; gene-specific transcription factor activity; sequence-specific DNA binding transcription factor activity
Parent terms: is a transcription regulator activity
Child terms with annotated genes: DNA-binding transcription factor activity, RNA polymerase II-specific (429); DNA-binding transcription activator activity (50); DNA-binding transcription repressor activity (7)
